microRNA set: regulation of synaptic activity (GO:0060025)
Species: Homo sapiens
Database: miEAA, GO Annotations indirect mature

microRNAs (66):
hsa-miR-4668-5p, hsa-miR-548ah-3p, hsa-miR-214-3p, hsa-miR-4643, hsa-miR-212-5p, hsa-miR-23a-3p, hsa-miR-6891-3p, hsa-miR-128-3p, hsa-miR-548ae-3p, hsa-miR-802, hsa-miR-660-3p, hsa-miR-5689, hsa-miR-4536-3p, hsa-miR-7844-5p, hsa-miR-3143, hsa-miR-223-3p, hsa-miR-551b-3p, hsa-miR-26b-5p, hsa-miR-6767-3p, hsa-miR-4793-5p, hsa-miR-551a, hsa-miR-8064, hsa-miR-499a-3p, hsa-miR-6783-3p, hsa-miR-6769a-3p,
hsa-miR-4667-3p, hsa-miR-6728-5p, hsa-miR-5187-5p, hsa-let-7b-5p, hsa-miR-548x-3p, hsa-miR-942-3p, hsa-miR-1180-5p, hsa-miR-6865-3p, hsa-miR-3189-3p, hsa-miR-3690, hsa-miR-20a-3p, hsa-miR-939-3p, hsa-miR-3941, hsa-miR-543, hsa-miR-6742-3p, hsa-miR-4254, hsa-miR-4638-3p, hsa-miR-1343-3p, hsa-miR-4642, hsa-miR-10a-5p, hsa-let-7c-5p, hsa-miR-6856-5p, hsa-miR-330-5p, hsa-miR-21-5p, hsa-miR-135b-5p,
hsa-miR-92a-3p, hsa-miR-548aj-3p, hsa-miR-548am-3p, hsa-miR-548aq-3p, hsa-miR-138-5p, hsa-miR-1225-3p, hsa-miR-6072, hsa-miR-6836-3p, hsa-miR-6758-5p, hsa-miR-4802-3p, hsa-miR-548j-3p, hsa-miR-545-5p, hsa-miR-7114-3p, hsa-miR-6852-5p, hsa-miR-3152-5p, hsa-miR-8485
